Organism: Mus musculus
Source: miEAA, miRTarBase mature

microRNAs (5):
mmu-miR-182-5p mmu-miR-301b-3p mmu-miR-19b-3p mmu-miR-96-5p mmu-miR-129-5p

microRNA set: Chst1
